Organism: Mus musculus
Source: miEAA, GO Annotations mature

microRNAs (1):
- mmu-miR-92a-3p

microRNA set: blood vessel diameter maintenance (GO:0097746)
